# mmu-miR-293-5p

Organism: Mus musculus
Source: DIANA-TarBase v9

Targets supported by HITS-CLIP (2):
- Ints6 (integrator complex subunit 6)
- Phf20 (PHD finger protein 20)
